# NIGHT BLINDNESS, CONGENITAL STATIONARY, TYPE 2A

Organism: Homo sapiens
Source: Enrichr library DisGeNET
Set type: genes associated with a disease
Resource: https://www.disgenet.org

Genes (21):
CABP4 CACNA1F DMD DYNLT3 GNAT1 GNB3 GPR179 GRM6 LRIT3 MAPRE3 NYX PDE6B PLXNA2 RHO RP2 RPGR SAG SEC16B SLC24A1 TIMP1 TRPM1
